Organism: Homo sapiens
Source: Harmonizome dataset PID Pathways
Set type: pathway
Association: protein-pathway associations from curated pathways
Measurement: association by literature curation

Genes (13):
- ELK1 (ETS transcription factor ELK1)
- MAP3K8 (mitogen-activated protein kinase kinase kinase 8)
- PRKCB (protein kinase C beta)
- RAF1 (Raf-1 proto-oncogene, serine/threonine kinase)
- MAPK3 (mitogen-activated protein kinase 3)
- PRKCA (protein kinase C alpha)
- MAPK1 (mitogen-activated protein kinase 1)
- PTPN7 (protein tyrosine phosphatase non-receptor type 7)
- MAP2K1 (mitogen-activated protein kinase kinase 1)
- NRAS (NRAS proto-oncogene, GTPase)
- HRAS (HRas proto-oncogene, GTPase)
- FOS (Fos proto-oncogene, AP-1 transcription factor subunit)
- BRAF (B-Raf proto-oncogene, serine/threonine kinase)

Gene list: Ras signaling in the CD4+ TCR pathway
Link: http://public.ndexbio.org/#/network/03079d1e-6195-11e5-8ac5-06603eb7f303
